Organism: Rattus norvegicus
Source: Alliance of Genome Resources disease annotations
Evidence codes: IEA electronic annotation

Associated genes (1):
- Pnpla6 (patatin like domain 6, lysophospholipase): implicated via orthology, IEA based on PNPLA6 (Hsa)

Disease: Laurence-Moon syndrome
A syndrome characterized by pituitary dysfunction, childhood onset ataxia, peripheral neuropathy, spastic paraplegia, and chorioretinopathy that has material basis in homozygous or compound heterozygous mutation in the PNPLA6 gene on chromosome 19p13.2.
Identifier: DOID:1930
Synonyms: LNMS
Parent terms: is a autosomal recessive disease; is a hypothalamic disease; is a syndrome; is a Multiple Abnormalities
